Organism: Homo sapiens
Source: Harmonizome dataset COSMIC Cell Line Gene CNV Profiles
Set type: cell line
Association: gene-cell line associations by copy number variation of gene across cell lines
Measurement: copy number variation by microarray

High copy number (1):
- POM121L12 (POM121 transmembrane nucleoporin like 12)

Low copy number (13):
SIGLEC14, CAAP1, PLAA, IFT74, ZNF737, ZNF826P, LOC100506422, TUSC1, IZUMO3, CFHR3, CFHR1, ELAVL2, LOC284344

Gene list: CAS-1
